microRNA set: cellular response to thyroxine stimulus (GO:0097069)
Species: Rattus norvegicus
Database: miEAA, GO Annotations indirect mature

microRNAs (1):
- rno-miR-1-3p
